Organism: Canis lupus familiaris
Source: Gene Ontology annotations
Aspect: biological process
Evidence codes: IBA biological aspect of ancestor; IEA electronic annotation

Genes annotated directly (1):
- APOB (apolipoprotein B): involved in, IBA; IEA

GO term: triglyceride mobilization
The release of triglycerides, any triester of glycerol, from storage within cells or tissues, making them available for metabolism.
Identifier: GO:0006642
Synonyms: triacylglycerol mobilization
Parent terms: is a triglyceride metabolic process
